# resistance to chemicals: increased (methyl methanesulfonate)

Organism: Nakaseomyces glabratus CBS 138
Source: Candida Genome Database phenotype annotations

Genes whose perturbation gives this phenotype (1):
- RAD53 (serine/threonine/tyrosine protein kinase RAD53): overexpression, haploid, classical genetics PMID:32890635

Parent terms: is a resistance to chemicals: increased
